Disease: Autosomal Sideroblastic Anemia
Species: Rattus norvegicus
Database: Rat Genome Database disease ontology annotations
Identifier: DOID:9007448
Synonyms: AUTOSOMAL RECESSIVE SIDEROBLASTIC ANEMIA; Sideroblastic anemia, autosomal recessive inheritance
Parent terms: is a sideroblastic anemia
Evidence codes: ISO sequence orthology

Genes annotated directly (1):
- Arsa (arylsulfatase A): ISO from ClinVar PMID:25741868
